Organism: Homo sapiens
Source: Human Phenotype Ontology gene annotations

Genes with this phenotype in their diseases (2):
- MYO5A (myosin VA): Griscelli syndrome type 1 (OMIM:214450, 11/12)
- RAB27A (RAB27A, member RAS oncogene family): Griscelli syndrome type 2 (OMIM:607624)

Phenotype: Accumulation of melanosomes in melanocytes
Identifier: HP:0001008
Parent terms: is a Abnormal dermal melanosome morphology
